GO term: protein localization to Cajal body
Species: Canis lupus familiaris
Database: Gene Ontology annotations
Description: A process in which a protein is transported to, or maintained in, a location within a Cajal body.
Identifier: GO:1904867
Synonyms: protein localisation in Cajal body; protein localisation to Cajal body; protein localization in Cajal body
Parent terms: is a protein localization to nuclear body
Aspect: biological process
Evidence codes: IEA electronic annotation

Genes annotated directly (1):
- WRAP53 (WD repeat containing antisense to TP53): involved in, IEA
